# Alzheimer's disease 1

Organism: Drosophila melanogaster
Source: Alliance of Genome Resources disease annotations
Evidence codes: IEA electronic annotation

An Alzheimer's disease that has material basis in mutation heterozygous mutation in the APP gene, which encodes the amyloid precursor protein, on chromosome 21q21.

Associated genes (8):
- cysu (Curly Su): implicated via orthology, IEA based on MPO (Hsa)
- Pxt (Peroxinectin-like): implicated via orthology, IEA based on MPO (Hsa)
- tau (tau): implicated via orthology, IEA based on MAPT (Hsa)
- grim (grim): implicated, CEC (P{UAS-grim.Y}unspecified) PMID:25281744; CEA (P{UAS-grim.Y}unspecified) PMID:25281744
- CG10211 (uncharacterized protein): implicated via orthology, IEA based on MPO (Hsa)
- Klc (Kinesin light chain): implicated, CEC (Klc<S433D>) PMID:31806024
- cd (cardinal): implicated via orthology, IEA based on MPO (Hsa)
- Appl (beta amyloid protein precursor-like): implicated, CEA (Appl<d>) PMID:33290404; CEA (P{KK102543}unspecified) PMID:33290404; CEA (Df(1)vnd<D38>|Appl<d>) PMID:19209226; 26 more | implicated via orthology, IEA based on APP (Hsa)

Identifier: DOID:0080348
Synonyms: AD1; Alzheimer's disease 1, early onset; Alzheimer's Disease Type 1; Alzheimer disease 1; Alzheimer disease type 1; early-onset familial form of Alzheimer disease
Parent terms: is a autosomal dominant disease; is a Alzheimer's disease
